# hypertension (part 1 of 2)

Organism: Mus musculus
Source: Rat Genome Database disease ontology annotations
Further genes annotated only to more specific terms: 360
Evidence codes: EXP inferred from experiment; IAGP association of genotype and phenotype; IDA direct assay; IEP expression pattern; IMP mutant phenotype; ISO sequence orthology

An artery disease characterized by chronic elevated blood pressure in the arteries.

Genes annotated directly (535):
- Abat: ISO PMID:1570022
- Abcc1: ISO from CTD PMID:17272743
- Abcc8: ISO PMID:11030411
- Abcc9: ISO PMID:15964031; ISO PMID:18471810
- Abo: susceptibility, ISO PMID:32379894
- Ace: ISO from GAD PMID:15118671; ISO from CTD PMID:15773232; ISO PMID:16203874; 1 more | susceptibility, ISO PMID:17283861 | treatment, IMP PMID:27325568; ISO PMID:24342267; ISO PMID:3006710; 1 more
- Ace2: ISO from CTD PMID:12075344; ISO PMID:12075344; ISO PMID:16459167; 1 more | treatment, IMP PMID:16788004; ISO PMID:17345786
- Acsm3: ISO PMID:8094726; ISO PMID:8507454
- Actc1: ISO PMID:16343576
- Ada: ISO PMID:9605386
- Adamts16: ISO PMID:23185005
- Adcy5: ISO from CTD PMID:12717102; ISO PMID:12717102
- Add1: ISO PMID:15474463; ISO from CTD PMID:15773232; ISO PMID:9149697
- Add2: ISO from GAD PMID:15118671; ISO PMID:24652215
- Add3: ISO PMID:12364392
- Adipoq: ISO from CTD PMID:12860835
- Adm: ISO PMID:16450076; ISO PMID:16625237
- Adora1: ISO PMID:8998253 | treatment, ISO PMID:9597368
- Adora2a: ISO from GAD PMID:15118671
- Adra1a: ISO PMID:16371063; ISO PMID:19011682
- Adra1b: IDA PMID:16095979
- Adra2a: ISO from CTD PMID:10694191; ISO PMID:20691504
- Adra2b: ISO PMID:17070424; ISO PMID:18953403
- Adrb1 (adrenergic receptor, beta 1): ISO from CTD PMID:10673262; ISO PMID:19060223; ISO PMID:20398560
- Adrb2: ISO from GAD PMID:15118671; ISO PMID:16041242; ISO PMID:20484896; 2 more | susceptibility, ISO PMID:16685203
- Adrb3: ISO PMID:10981554
- Ager: ISO PMID:19018797; ISO from CTD PMID:32147540
- Agt: IDA PMID:19779471; ISO from CTD PMID:10400907; ISO PMID:12468106; 7 more | susceptibility, ISO PMID:16739866; ISO PMID:17161775; ISO PMID:17334527 | treatment, ISO PMID:19932924; ISO PMID:33364953
- Agtr1a: ISO from GAD PMID:15118671; ISO from CTD PMID:19047579; ISO PMID:21040717; 3 more | susceptibility, ISO PMID:16519598 | treatment, ISO PMID:30127255
- Agtr1b: EXP from CTD PMID:22728133; ISO PMID:10994756
- Agtr2: ISO PMID:11924718; ISO from CTD PMID:15710752; ISO PMID:19680135; 1 more
- Agtrap: ISO PMID:18725581
- Agxt2: ISO PMID:33879046
- Ahcy: IMP PMID:16815886
- Ahr: ISO from CTD PMID:21115475 | treatment, ISO PMID:23528973; ISO PMID:30127255; ISO PMID:31489946; 1 more
- Ahrr: treatment, ISO PMID:30127255; ISO PMID:31489946
- Aif1: ISO from CTD PMID:32147540
- Akt1: ISO PMID:23323219
- Akt2: ISO PMID:12902546
- Alad: ISO from CTD PMID:20123609
- Alb: ISO from CTD PMID:2526952
- Aldh2: susceptibility, ISO PMID:11510748
- Alox12 (arachidonate 12-lipoxygenase): ISO PMID:16445702
- Alox15: ISO from CTD PMID:22467300
- Alox5: ISO PMID:16331105
- Angpt1: ISO PMID:16942942; ISO PMID:18285514
- Angpt2: ISO PMID:19070926
- Anxa1: ISO PMID:16109804; ISO from CTD PMID:22228705
- Aoc1: ISO from CTD PMID:6218830
- Aoc3: ISO from CTD PMID:23154672
- Apln: ISO PMID:15664402
- Apoa1: ISO from CTD PMID:18224302; ISO PMID:23401751
- Apob: ISO from GAD PMID:15118671
- Apoe: ISO from GAD PMID:15118671; ISO from CTD PMID:20720404 | onset, ISO PMID:20585107
- App: ISO PMID:29713228
- Aqp1: ISO PMID:20156423; ISO from CTD PMID:22228705
- Aqp2: ISO PMID:16582573
- Aqp4: ISO PMID:20156423
- Ar: ISO from CTD PMID:10523385; ISO PMID:15746697 | treatment, ISO PMID:12397037
- Arg1: ISO PMID:17223136; ISO PMID:18475148
- Arg2: ISO PMID:17223136; ISO PMID:18475148; ISO PMID:20039818
- Arhgdia: ISO PMID:19689474; ISO PMID:25164814
- Arid1b: treatment, ISO PMID:17489020
- Arnt (aryl hydrocarbon receptor nuclear translocator): treatment, ISO PMID:23528973; ISO PMID:31489946
- Arrb2: ISO PMID:27861247
- Atf2: ISO PMID:11358932
- Atg7: ISO PMID:24119246
- Atox1: ISO from CTD PMID:22753205
- Atp1a1: ISO from CTD PMID:23416519; ISO PMID:8082931
- Atp1a2: IDA PMID:16243970; ISO PMID:11768735; ISO from CTD PMID:16166162 | susceptibility, ISO PMID:11257061
- Atp2a3: ISO PMID:11208768
- Atp2b1: ISO from CTD PMID:19430479; ISO PMID:20137670
- Atp2b3: ISO from CTD PMID:23416519
- Atp5f1a (ATP synthase F1 subunit alpha): ISO PMID:24388463
- Atp6ap2 (ATPase, H+ transporting, lysosomal accessory protein 2): ISO PMID:21321306
- Avp: ISO PMID:12623976; ISO PMID:16582573; ISO from CTD PMID:1663982
- Avpr1a: ISO PMID:15475662; ISO PMID:15657301; ISO PMID:17653244
- Avpr2: severity, ISO PMID:12072411
- B2m: ISO PMID:15957539
- Bad: treatment, ISO PMID:20065158
- Bax (BCL2-associated X protein): treatment, ISO PMID:20065158
- Bche: ISO PMID:12387587
- Bcl2 (B cell leukemia/lymphoma 2): ISO from CTD PMID:10075388 | treatment, ISO PMID:20065158
- Bdkrb1: ISO PMID:12025958; ISO PMID:15643125; ISO PMID:17988733
- Bdkrb2: ISO from CTD PMID:10614985; ISO PMID:10904024; ISO PMID:11934804; 2 more
- Becn1: ISO PMID:23499735
- Bmal2 (basic helix-loop-helix ARNT like 2): ISO PMID:17728404
- Bmp2: treatment, ISO PMID:33364953
- Brca1: treatment, ISO PMID:24239235
- Brs3: IMP PMID:9367152
- C3: ISO PMID:22416803
- Cacna1c: ISO from CTD PMID:22949532
- Cacna2d1: ISO from CTD PMID:22949532
- Cacnb2: susceptibility, ISO PMID:24338417
- Calca: ISO from CTD PMID:1849535
- Capn6: ISO PMID:15665521
- Capn9: ISO PMID:15665521
- Casp3: ISO PMID:27929425 | treatment, ISO PMID:20065158
- Casp8: ISO PMID:27929425
- Casp9: ISO PMID:27929425
- Cast (calpastatin): ISO PMID:15665521
- Cat: ISO from CTD PMID:11479740; ISO PMID:16716903
- Cav1: ISO from CTD PMID:1798635; ISO PMID:17986358
- Cbs: ISO from CTD PMID:18224302
- Ccl2: ISO PMID:17989143; ISO PMID:18459944; ISO from CTD PMID:20667508 | ameliorates, ISO PMID:25715999 | treatment, ISO PMID:17922026
- Ccl28: ISO PMID:19829664
- Ccl5: ISO PMID:15668187
- Ccn2: ISO from CTD PMID:16685210
- Ccne1: ISO PMID:12847112
- Ccr5: ISO PMID:12680626; ISO PMID:20044442
- Cd14: ISO PMID:22072187
- Cd36: ISO from CTD PMID:18587397; ISO PMID:18587397
- Cd82: ISO PMID:10321446
- Cdkn2a: ISO PMID:18504326
- Cdo1: ISO PMID:6726227
- Cela2a (chymotrypsin-like elastase family, member 2A): ISO from CTD PMID:21602471; ISO from ClinVar PMID:31358993
- Chga: IEP PMID:10803489; IMP PMID:20729505; ISO PMID:10803489; 1 more
- Chi3l1: ISO PMID:18703386
- Chst12: ISO PMID:25001272
- Clcn2: ISO from ClinVar
- Clcnka: ISO from CTD PMID:18480177
- Clcnkb: ISO PMID:15148291
- Cldn16: ISO PMID:16959063
- Clock: ISO PMID:22076133
- Clu: ISO PMID:15925890
- Cma1: ISO from CTD PMID:14620933
- Cnr1: ISO PMID:19133994
- Col1a1: ISO from CTD PMID:11682445
- Col3a1: ISO from CTD PMID:11682445
- Col4a5: ISO from ClinVar PMID:11223851
- Col5a2: ISO from ClinVar
- Col6a3: ISO PMID:30226566
- Comt: ISO PMID:14714585; ISO PMID:17510509; ISO PMID:17978496 | susceptibility, ISO PMID:17143180
- Corin: ISO PMID:16216958; ISO PMID:17485366
- Cox5b: ISO PMID:16132109
- Cps1: ISO PMID:19135993
- Creb1: treatment, ISO PMID:21697807
- Crhr1 (corticotropin releasing hormone receptor 1): ISO PMID:11036160
- Crhr2 (corticotropin releasing hormone receptor 2): ISO from CTD PMID:10742107
- Crp: ISO from CTD PMID:14620923; ISO PMID:19056836; ISO PMID:19905982; 1 more
- Ctf1 (cardiotrophin 1): ISO PMID:15716706; ISO PMID:8604995
- Ctsc: ISO PMID:657443
- Cxcl2: ISO from CTD PMID:22352330
- Cxcr2: ISO from CTD PMID:27678262
- Cyba: ISO PMID:12729892; ISO from CTD PMID:16685210; ISO PMID:17109653; 1 more
- Cybb: ISO PMID:12472782; ISO from CTD PMID:16685210
- Cyp11a1: ISO PMID:16116051
- Cyp11b1: ISO PMID:19837774
- Cyp11b2: ISO from ClinVar; ISO PMID:10024332; ISO PMID:18495825; 1 more
- Cyp19a1: ISO PMID:19228890
- Cyp1a1: IMP PMID:20634294; ISO from CTD PMID:20634294 | treatment, ISO PMID:23528973; ISO PMID:30127255; ISO PMID:31489946
- Cyp1b1: treatment, ISO PMID:23528973
- Cyp2c52-ps: ISO PMID:18829737
- Cyp2c55: ISO PMID:18829737; ISO PMID:19669737
- Cyp2c65: ISO PMID:17305793; ISO PMID:19669737
- Cyp2j6: ISO PMID:20501636 | susceptibility, ISO PMID:17286575
- Cyp2j9: ISO PMID:20501636 | susceptibility, ISO PMID:17286575
- Cyp2r1: ISO PMID:24974252; ISO PMID:28760944; ISO PMID:30192652; 1 more
- Cyp4a10: EXP from CTD PMID:16691295; ISO PMID:16339392; ISO PMID:18952718
- Cyp4a12b (cytochrome P450, family 4, subfamily a, polypeptide 12B): ISO PMID:16339392; ISO PMID:18952718
- Cyp4f14: ISO PMID:16182239
- Dbh: ISO PMID:20596792 | resistance, ISO PMID:20814407
- Dchs1: ISO from ClinVar PMID:25741868
- Ddah1: susceptibility, ISO PMID:16444868
- Dio2: susceptibility, ISO PMID:17224473
- Drd1: IMP PMID:8636408
- Drd2: ISO PMID:11494094; ISO from CTD PMID:11566895; ISO PMID:15939106
- Drd3: IAGP PMID:9691085
- Drd5: IMP PMID:12486173
- Dusp1: ISO PMID:9231829
- Dusp5: ISO from CTD PMID:25397684
- Dynll1: treatment, ISO PMID:24035314
- Ece1: ISO PMID:10894793; ISO from CTD PMID:12566389; ISO PMID:15126915
- Edn1: ISO from CTD PMID:10474778; ISO PMID:11078355; ISO PMID:17444275; 2 more
- Edn2: ISO PMID:10489105; ISO PMID:10976780; ISO PMID:15007037
- Edn3: ISO from CTD PMID:2059916
- Ednra: ISO from CTD PMID:12600921; ISO PMID:14616768; ISO PMID:20144075
- Ednrb: ISO PMID:10749572; ISO PMID:20144075
- Egfr: ISO PMID:15827348
- Egln1: ISO PMID:22686466
- Eif4g2: ISO PMID:12708758
- Eln: ISO from CTD PMID:17039479
- Emilin1: IAGP PMID:16530041
- Eng: ISO PMID:19829664
- Eno1: ISO PMID:16485256
- Eno2: severity, ISO PMID:21130083
- Entpd2: ISO PMID:20655932
- Ep300: ISO PMID:18292809
- Ephx2: IAGP PMID:11001943; IMP PMID:19553349; ISO PMID:21720266 | susceptibility, ISO PMID:20065888
- Epo: ISO from CTD PMID:10694834
- Epor: susceptibility, ISO PMID:19458615
- Erap1: ISO from CTD PMID:13678427
- Esr2: IMP PMID:11799247; ISO PMID:15167447; ISO PMID:23608653
- F11: ISO from CTD PMID:6383834
- F11r: ISO PMID:17420334 | susceptibility, ISO PMID:18067551
- F12: ISO from CTD PMID:6383834
- F2r: ISO PMID:9168786
- F3 (coagulation factor III, tissue factor): treatment, ISO PMID:21423288
- F7: ISO PMID:10450539; ISO PMID:8123879; ISO PMID:812575
- Fabp1 (fatty acid binding protein 1, liver): ISO PMID:15830271
- Fabp3: susceptibility, ISO PMID:18437121
- Fadd: treatment, ISO PMID:24355328
- Fads1: ISO PMID:12144877
- Fah: ISO PMID:15731461
- Fbn1: ISO PMID:16380460
- Fgf2: ISO PMID:17562191
- Fgf21: ISO from CTD PMID:29706566
- Fmo3: ISO PMID:9536088
- Fn1: ISO from CTD PMID:11682445; ISO PMID:11682445; ISO PMID:11907153
- Fndc5: ISO from CTD PMID:32165127
- Fos (Fos proto-oncogene, AP-1 transcription factor subunit): ISO from CTD PMID:12044476; ISO PMID:16696897
- Foxp3: treatment, ISO PMID:24420551
- Fto: IMP PMID:31801409; ISO PMID:20031594
- Fxyd2 (FXYD domain-containing ion transport regulator 2): ISO from CTD PMID:22228705
- Gabbr1: ISO PMID:18338268
- Gad1: ISO from CTD PMID:32165127
- Gal: ISO from CTD PMID:10818254; ISO PMID:15275958
- Gata5: susceptibility, ISO PMID:26617239
- Gba1: ISO from ClinVar PMID:10079102
- Gcg: ISO from CTD PMID:22228705
- Gch1: ISO PMID:12623977; ISO from CTD PMID:12855421; ISO PMID:15167268 | sexual dimorphism, ISO PMID:17717598 | treatment, ISO PMID:12925450; ISO PMID:33857222
- Gck: susceptibility, ISO PMID:9324112
- Gclc: ISO from CTD PMID:22228705
- Ghsr: IMP PMID:24760503
- Gja1: ISO from CTD PMID:16448880; ISO PMID:16448880 | treatment, ISO PMID:23719203
- Gja4: ISO from CTD PMID:16448880
- Gja5: ISO PMID:11821709; ISO from CTD PMID:19109587 | treatment, ISO PMID:19686729
- Gjc1: ISO from CTD PMID:19109587
- Glcci1: ISO PMID:29224020
- Glce: ISO PMID:27699767
- Glp1r: ISO from CTD PMID:22228705
- Gnai2: ISO PMID:27912212 | treatment, ISO PMID:15106810
- Gnai3: treatment, ISO PMID:15106810
- Gnas: ISO PMID:12215464; ISO from GAD PMID:15118671; ISO from CTD PMID:9506701
- Gnb3: ISO from CTD PMID:15961981 | susceptibility, ISO PMID:10526907; ISO PMID:11230982
- Gnrh1: ISO from CTD PMID:6350720
- Gp1ba: ISO from CTD PMID:22352330
- Gpx1: ISO PMID:17198913; ISO from CTD PMID:21593737 | treatment, ISO PMID:21210316; ISO PMID:23752977; ISO PMID:31572179
- Gpx3: ISO PMID:32034489 | susceptibility, ISO PMID:21933611 | treatment, ISO PMID:23528973
- Grk2: ISO PMID:10642272; ISO from CTD PMID:11901213 | treatment, ISO PMID:23913704
- Grk3: ISO PMID:26248277
- Grk5: ISO PMID:26248277
- Gsk3b: ISO from CTD PMID:22982863 | treatment, ISO PMID:22982863
- Gsr: ISO PMID:17198913 | treatment, ISO PMID:23528973
- Gsta1: ISO from CTD PMID:22228705
- Gstm1: ISO PMID:15699453
- Gstm2: ISO PMID:12624007; ISO PMID:18008142 | treatment, ISO PMID:23528973
- Gstm3: treatment, ISO PMID:23528973
- Gstp1 (glutathione S-transferase, pi 1): ISO from CTD PMID:24915237
- Gstt1: ISO PMID:11477481; ISO from CTD PMID:22228705; ISO PMID:32034489
- Gucy1a1: ISO from CTD PMID:18339647
- H2-Aa: ISO PMID:11798899
- H2ax (H2A.X variant histone): treatment, ISO PMID:24239235
- Havcr1: ISO PMID:23085980
- Hba-a2: sexual dimorphism, ISO PMID:27521802
- Hdac6: ISO PMID:23868068
- Hdac8: IEP PMID:28567090
- Hgf: ISO PMID:15127882 | susceptibility, ISO PMID:15127882
- Hif1a: ISO PMID:11882589; ISO PMID:15862159; ISO PMID:16955051; 1 more
- Hk2: treatment, ISO PMID:31572179
- Hmgb1: ISO from CTD PMID:32147540
- Hmox1: ISO PMID:12215473; ISO from CTD PMID:16959961 | susceptibility, ISO PMID:12872043 | treatment, ISO PMID:20836698
- Hp: ISO from CTD PMID:16597321; ISO PMID:23401751 | onset, ISO PMID:8228210 | susceptibility, ISO PMID:7606649
- Hrh2: ISO from CTD PMID:30310171
- Hrh3: ISO from CTD PMID:9050021; ISO PMID:9050021
- Hsd11b1: ISO from CTD PMID:15199296 | susceptibility, ISO PMID:15452033
- Hsd11b2: ISO PMID:10792625; ISO from CTD PMID:11082157; ISO PMID:26077568; 1 more
- Hsd17b4: ISO PMID:18430809
- Hsd3b1: ISO PMID:19228890 | susceptibility, ISO PMID:12054649
- Hsd3b2: ISO PMID:19228890
- Hsd3b6: ISO PMID:16116051
- Hspa8: ISO PMID:17341625
- Hspd1: ISO PMID:15729290; ISO PMID:18948349
- Hspg2 (perlecan (heparan sulfate proteoglycan 2)): ISO PMID:8225534
- Htr1b: ISO PMID:11882579
- Htr2a: ISO from GAD PMID:15118671 | susceptibility, ISO PMID:11378836

Identifier: DOID:10763
Synonyms: high blood pressure; high blood pressures; HTN; hyperpiesia; vascular hypertensive disorder
Parent terms: is a artery disease
Child terms with annotated genes: hypertension and brachydactyly syndrome (1); malignant hypertension (8); essential hypertension (49); secondary hypertension (90); hypertensive retinopathy (2); pulmonary hypertension (326); Pregnancy-Induced Hypertension (173); Hypertension, Early-Onset, Autosomal Dominant, with Severe Exacerbation in Pregnancy (1); Masked Hypertension (1); Hypertension Resistant to Conventional Therapy (2); Diastolic Hypertension, Resistance to (1); Hypomagnesemia, Hypertension, and Hypercholesterolemia, Mitochondrial (1)
